Set: TG(22:0/20:3(5Z,8Z,11Z)/20:1(11Z))
Species: Homo sapiens
Database: Harmonizome dataset HMDB Metabolites of Enzymes
Link: http://www.hmdb.ca/metabolites/HMDB46562
Set type: metabolite
Association: protein-metabolite associations by manual literature curation
Measurement: association by literature curation

Genes (34):
LIPE, LIPC, APOC3, MOGAT3, PNLIPRP2, SLC27A1, APOA5, PNLIPRP1, DGAT1, PLB1, PNPLA3, APOA4, CPT1B, APOB, PNPLA4, CETP, MOGAT1, DGAT2, MTTP, CPT2, CD36, APOA1, P4HB, CEL, CES1,
MOGAT2, LIPG, LIPF, LIPA, LPL, MGLL, PNLIP, APOE, CPT1A
